# purinergic nucleotide receptor signaling pathway

Organism: Dictyostelium discoideum
Source: Gene Ontology annotations
Aspect: biological process
Evidence codes: IMP mutant phenotype

The series of molecular signals initiated by an extracellular purine nucleotide binding to its receptor, and ending with the regulation of a downstream cellular process, e.g. transcription.

Genes annotated directly (2):
- DDB_G0272999 (polycystin-2-like protein): involved in, IMP PMID:28011630
- p2xA (P2X receptor): involved in, IMP PMID:22736763

Further genes annotated to more specific terms (8):
carA-1, carA-2, carB, carC, carD, crlA, crlB, crlC

Identifier: GO:0035590
Synonyms: purinergic nucleotide receptor signalling pathway
Parent terms: is a cell surface receptor signaling pathway
Child terms with annotated genes: G protein-coupled purinergic nucleotide receptor signaling pathway (8)
